# long QT syndrome 9

Organism: Homo sapiens
Source: Rat Genome Database disease ontology annotations
Evidence codes: EXP inferred from experiment; IAGP association of genotype and phenotype

A long QT syndrome that has material basis in mutation of the CAV3 gene on chromosome 3p25.3.

Genes annotated directly (1):
- CAV3 (caveolin 3): EXP from CTD; IAGP from OMIM; IAGP from ClinVar PMID:25741868

Identifier: DOID:0110650
Synonyms: Long Qt Syndrome 2-9; LQT9
Parent terms: is a autosomal dominant disease; is a digenic disease; is a long QT syndrome
